# negative regulation of endocytic recycling

Organism: Xenopus tropicalis
Source: Gene Ontology annotations
Aspect: biological process
Evidence codes: IBA biological aspect of ancestor

Any process that stops, prevents or reduces the frequency, rate or extent of endocytic recycling.

Genes annotated directly (2):
- arhgap8 (Rho GTPase activating protein 8): involved in, IBA
- arhgap1 (Rho GTPase activating protein 1): involved in, IBA

Identifier: GO:2001136
Parent terms: is a negative regulation of intracellular transport; is a regulation of endocytic recycling
Regulates: negatively regulates endocytic recycling
